GO term: 4-alpha-hydroxytetrahydrobiopterin dehydratase activity
Species: Sus scrofa
Database: Gene Ontology annotations
Description: Catalysis of the reaction: (6R)-6-(L-erythro-1,2-dihydroxypropyl)-5,6,7,8-tetrahydro-4a-hydroxypterin = (6R)-6-(L-erythro-1,2-dihydroxypropyl)-7,8-dihydro-6H-pterin + H2O.
Identifier: GO:0008124
Synonyms: 4a-hydroxytetrahydrobiopterin dehydratase activity; pterin-4-alpha-carbinolamine dehydratase activity; pterin-4a-carbinolamine dehydratase activity
Parent terms: is a hydro-lyase activity
Aspect: molecular function
Evidence codes: IBA biological aspect of ancestor; IEA electronic annotation

Genes annotated directly (2):
- PCBD2 (pterin-4 alpha-carbinolamine dehydratase 2): enables, IEA
- PCBD1 (pterin-4 alpha-carbinolamine dehydratase 1): enables, IEA; IBA
